GO term: positive regulation of protein maturation
Species: Rattus norvegicus
Database: Gene Ontology annotations
Description: Any process that activates or increases the frequency, rate or extent of protein maturation.
Identifier: GO:1903319
Synonyms: up regulation of protein maturation; up-regulation of protein maturation; upregulation of protein maturation
Parent terms: is a positive regulation of gene expression; is a positive regulation of protein metabolic process; is a regulation of protein maturation
Regulates: positively regulates protein maturation
Child terms with annotated genes: positive regulation of protein processing (32)
Aspect: biological process
Evidence codes: ISO sequence orthology

Genes annotated directly (1):
- Tfr2 (transferrin receptor 2): involved in, ISO

Further genes annotated to more specific terms (32):
- Nkd2 (NKD inhibitor of WNT signaling pathway 2)
- Ccbe1 (collagen and calcium binding EGF domains 1)
- Gsk3b (glycogen synthase kinase 3 beta)
- Tnp2 (transition protein 2)
- Meltf (melanotransferrin)
- Ruvbl1 (RuvB-like AAA ATPase 1)
- Timm23 (translocase of inner mitochondrial membrane 23)
- Mmp14 (matrix metallopeptidase 14)
- Anxa2 (annexin A2)
- Tnp1 (transition protein 1)
- Timm17a (translocase of inner mitochondrial membrane 17A)
- Ctnnd1 (catenin delta 1)
- Astl (astacin like metalloendopeptidase)
- Sufu (SUFU negative regulator of hedgehog signaling)
- Hpse (heparanase)
- Hpn (hepsin)
- Fuz (fuzzy planar cell polarity protein)
- Nlrc4 (NLR family, CARD domain containing 4)
- Plgrkt (plasminogen receptor with a C-terminal lysine)
- Src (SRC proto-oncogene, non-receptor tyrosine kinase)
- Kng2 (kininogen 2)
- Spon1 (spondin 1)
- Cntn2 (contactin 2)
- F12 (coagulation factor XII)
- S100a10 (S100 calcium binding protein A10)
- Myh9 (myosin, heavy chain 9)
- Eno1 (enolase 1)
- Mbl2 (mannose binding lectin 2)
- Bag2 (BAG cochaperone 2)
- Gsn (gelsolin)
- Angptl8 (angiopoietin-like 8)
- Rhbdd1 (rhomboid domain containing 1)
